negative regulation of miRNA transcription
Canis lupus familiaris, Gene Ontology annotations

Any process that stops, prevents or reduces the frequency, rate or extent of microRNA (miRNA) gene transcription.

Identifier: GO:1902894
Synonyms: down regulation of pri-miRNA transcription from RNA polymerase II promoter; down-regulation of pri-miRNA transcription from RNA polymerase II promoter; downregulation of pri-miRNA transcription from RNA polymerase II promoter; negative regulation of microRNA gene transcription; negative regulation of miRNA gene transcription; negative regulation of pri-miRNA transcription by RNA polymerase II
Parent terms: is a negative regulation of DNA-templated transcription; is a regulation of miRNA transcription; is a negative regulation of miRNA metabolic process
Regulates: negatively regulates miRNA transcription
Aspect: biological process
Evidence codes: IEA electronic annotation

Genes annotated directly: involved in, IEA (15):
RELA RARA TWIST1 NCOR2 NFATC3 NFATC4 TGFB1 BMP4 ESR1 NCOR1 SRF HDAC4 HIF1A YY1 NFIB
